Organism: Caenorhabditis elegans
Source: Gene Ontology annotations
Aspect: molecular function
Evidence codes: IMP mutant phenotype

Genes annotated directly (1):
- inpp-5K (Inositol polyphosphate 5-phosphatase): enables, IMP PMID:19781942

Further genes annotated to more specific terms (13):
bus-6, daf-18, figo-1, inpp-1, inpp-4B, mtm-1, mtm-3, mtm-6, ocrl-1, pipp-4P, sac-2, sacm-1L, unc-26

GO term: phosphatidylinositol phosphate phosphatase activity
Catalysis of the reaction: phosphatidylinositol phosphate(n) + H2O = phosphatidylinositol phosphate(n-1) + phosphate. This reaction is the removal of a phosphate group from a phosphatidylinositol phosphate.
Identifier: GO:0052866
Synonyms: phosphoinositide phosphatase activity
Parent terms: is a phosphatase activity
Child terms with annotated genes: phosphatidylinositol bisphosphate phosphatase activity (11); phosphatidylinositol trisphosphate phosphatase activity (4); phosphatidylinositol phosphate 5-phosphatase activity (5); phosphatidylinositol phosphate 4-phosphatase activity (5); phosphatidylinositol monophosphate phosphatase activity (5)
